Organism: Homo sapiens
Source: Harmonizome dataset GeneSigDB Published Gene Signatures
Set type: PubMedID
Association: gene-PubMedID associations by PubMedID of publication reporting gene signature
Measurement: association by data aggregation

Genes (37):
- TSC2 (TSC complex subunit 2)
- SDC4 (syndecan 4)
- AKAP9 (A-kinase anchoring protein 9)
- BRD2 (bromodomain containing 2)
- ITGAX (integrin subunit alpha X)
- PALM3 (paralemmin 3)
- MYADM (myeloid associated differentiation marker)
- RRP12 (ribosomal RNA processing 12 homolog)
- CCN1 (cellular communication network factor 1)
- UCHL1 (ubiquitin C-terminal hydrolase L1)
- KRT6B (keratin 6B)
- MGP (matrix Gla protein)
- CCNJL (cyclin J like)
- UBQLN1 (ubiquilin 1)
- CCL13 (C-C motif chemokine ligand 13)
- HSPA4 (heat shock protein family A (Hsp70) member 4)
- PRKACB (protein kinase cAMP-activated catalytic subunit beta)
- TFRC (transferrin receptor)
- PDZD2 (PDZ domain containing 2)
- PLCD4 (phospholipase C delta 4)
- FOXJ3 (forkhead box J3)
- PSMA7 (proteasome 20S subunit alpha 7)
- AHSA1 (activator of HSP90 ATPase activity 1)
- PSMC4 (proteasome 26S subunit, ATPase 4)
- TM4SF1 (transmembrane 4 L six family member 1)
- GDF15 (growth differentiation factor 15)
- GAD1 (glutamate decarboxylase 1)
- ABHD4 (abhydrolase domain containing 4, N-acyl phospholipase B)
- SRR (serine racemase)
- ZNF672 (zinc finger protein 672)
- STXBP3 (syntaxin binding protein 3)
- CCNL2 (cyclin L2)
- CYB5R1 (cytochrome b5 reductase 1)
- NID1 (nidogen 1)
- MYO1E (myosin IE)
- KIF21A (kinesin family member 21A)
- HSPA8 (heat shock protein family A (Hsp70) member 8)

Gene list: 17213814-Table1
Study: PMID:17213814
Link: http://genesigdb.org/genesigdb/signaturedetail.jsp?signatureId=17213814-Table1
